Gene list: ACTL6A
Species: Homo sapiens
Database: Enrichr library BioPlex 2017
Set type: proteins that physically interact with the named protein or belong to its complex
Resource: http://bioplex.hms.harvard.edu/

Genes (20):
BCL7A, BCL7C, CCT2, CCT3, CCT6A, CCT6B, CYB5R3, DPF2, DPF3, FEN1, H2BC1, HDGFL2, HINT1, RAP1BL, RPRD1B, RUVBL1, SMARCC2, SS18, TCP1, ZRANB2
